Organism: Homo sapiens
Source: Harmonizome dataset HMDB Metabolites of Enzymes
Set type: metabolite
Association: protein-metabolite associations by manual literature curation
Measurement: association by literature curation

Genes (34):
- APOA1 (apolipoprotein A1)
- APOA4 (apolipoprotein A4)
- APOA5 (apolipoprotein A5)
- APOB (apolipoprotein B)
- APOC3 (apolipoprotein C3)
- APOE (apolipoprotein E)
- CD36 (CD36 molecule (CD36 blood group))
- CEL (carboxyl ester lipase)
- CES1 (carboxylesterase 1)
- CETP (cholesteryl ester transfer protein)
- CPT1A (carnitine palmitoyltransferase 1A)
- CPT1B (carnitine palmitoyltransferase 1B)
- CPT2 (carnitine palmitoyltransferase 2)
- DGAT1 (diacylglycerol O-acyltransferase 1)
- DGAT2 (diacylglycerol O-acyltransferase 2)
- LIPA (lipase A, lysosomal acid type)
- LIPC (lipase C, hepatic type)
- LIPE (lipase E, hormone sensitive type)
- LIPF (lipase F, gastric type)
- LIPG (lipase G, endothelial type)
- LPL (lipoprotein lipase)
- MGLL (monoglyceride lipase)
- MOGAT1 (monoacylglycerol O-acyltransferase 1)
- MOGAT2 (monoacylglycerol O-acyltransferase 2)
- MOGAT3 (monoacylglycerol O-acyltransferase 3)
- MTTP (microsomal triglyceride transfer protein)
- P4HB (prolyl 4-hydroxylase subunit beta)
- PLB1 (phospholipase B1)
- PNLIP (pancreatic lipase)
- PNLIPRP1 (pancreatic lipase related protein 1)
- PNLIPRP2 (pancreatic lipase related protein 2 (gene/pseudogene))
- PNPLA3 (patatin like domain 3, 1-acylglycerol-3-phosphate O-acyltransferase)
- PNPLA4 (patatin like domain 4, phospholipase and triacylglycerol lipase)
- SLC27A1 (solute carrier family 27 member 1)

Gene list: TG(15:0/20:3n6/22:5(4Z,7Z,10Z,13Z,16Z))
Link: http://www.hmdb.ca/metabolites/HMDB43503
